# Peripartum cardiomyopathy

Organism: Homo sapiens
Source: Enrichr library Rare Diseases AutoRIF ARCHS4 Predictions
Set type: genes associated with a disease
Resource: https://amp.pharm.mssm.edu/geneshot/

Genes (200):
ABCC1, ABCD1, ABTB2, ACADVL, ACSL1, ADORA2A, AGPAT3, AKT1S1, AMPD3, ANAPC2, ANXA11, AP5B1, APH1A, ARAP1, ARHGAP31, ARHGEF10L, ARHGEF11, ARHGEF2, ATF5, ATP2A2, B4GALT5, BCL3, C1QC, CCR5, CCRL2,
CD274, CD40, CD68, CEBPB, CH507-9B2.1, CHMP4B, CLCN7, CLUH, CMTR1, CREG1, CTSB, CTSH, CTSZ, DHX58, DLST, DNASE1L1, DNM2, DOT1L, DUSP5, EHBP1L1, EHD1, EHD4, ELF4, ELL, EMILIN2,
ESRRA, FBRS, FCGRT, FLII, FLVCR2, FOSL2, FURIN, GAA, GAK, GM2A, GNB2, GNS, GPR84, GRAMD1A, GRINA, GRN, HCK, HELZ2, HSPB7, ICAM1, IER3, IFI30, IFNGR2, IGF2R, IL10RA,
IL1RN, INPPL1, IRAK2, IRF5, ISY1-RAB43, KCNQ1, KHNYN, KIF1C, LACTB, LAMP1, LAP3, LGALS9, LILRB2, LILRB4, LRP10, MAFG, MAFK, MAN2B1, MAP2K3, MAPKAPK2, METRNL, MFN2, MGAT1, MGAT4B, MMP19,
MOB3C, MOGS, MSC, MYO18A, MYO9B, MYOM1, NECTIN2, NFE2L1, NFKB1, NFKB2, NFKBIE, NINJ1, NOP9, NUCB1, OGDH, OGFR, PACSIN2, PFKFB3, PHRF1, PIK3AP1, PIK3R5, PILRA, PIM3, PLAUR, PLEKHM2,
PLEKHO2, PNPLA6, PPIF, PPP1R12C, PPP6R1, PRKCD, PSAP, PTPN1, RAB20, RAB35, RAB5C, RAB7B, RAPGEF1, RELB, REXO1, RHOQ, RNF19B, RXRA, SBNO2, SDF4, SEPTIN9, SIGLEC1, SIRPA, SLAMF7, SLC12A7,
SLC15A3, SLC2A6, SLC4A2, SMG5, SOCS3, SPHK1, SPSB1, SQOR, SRC, STAB1, STAT6, STK40, SUPT6H, SZRD1, TAOK2, TAP1, TBC1D2B, TCIRG1, TGFB1, TICAM1, TLN1, TMBIM1, TMEM127, TMEM259, TMEM63B,
TNFAIP2, TNFRSF14, TNFRSF1B, TNIP1, TOM1, TPCN1, TRAF1, TRAPPC10, TRIM25, TRIP10, TYMP, UNC93B1, UPF1, USF2, USP12, USP19, VAC14, VASP, WDR1, WDR81, WDTC1, ZC3H12A, ZDHHC5, ZNF710, ZNF865
